Relations of Homo sapiens KLF1 in MSigDB transcription factor motif sets, through Pathway Commons

KLF1 has its expression controlled by GATA1; NF1; PCBP1.